AT1G75490 binding targets
Arabidopsis thaliana, Plant Cistrome DAP-seq (O'Malley et al. 2016)

Family: AP2EREBP
Product: Integrase-type DNA-binding superfamily protein
GEO sample: GSM1925037
Assay: DAP-seq on PCR-amplified, unmethylated leaf genomic DNA
Peaks: 2209
Target rule: peak summit from 1,000 bp upstream to 200 bp downstream of the gene start

Genes with a peak near their start (536):
RPL4, AT5G06750, NRPE5, AT4G19890, AT5G27889, IPP2, AT2G01010, AT2G31410, AT1G45230, RALFL24, ICME-LIKE2, AT4G09587, SDH4, LRS1, CHR1, AT4G13440, AT3G26930, AT5G54970, UBC1, AT4G03020, AT3G56420, MEK1, AT1G52860, AT3G06142, AT3G44050,
AT1G63980, AT5G67510, HDA7, AT5G08090, AT4G20770, cPT4, AT4G13130, AT1G72170, AT3G46570, NATA1, AT2G16890, AT4G05095, AT1G09820, TBL2, AT4G13110, AT5G02870, AT4G39930, AT5G35660, AT3G47840, TIM50, AT5G22070, PUP15, SK18, WRKY7, AT2G20784,
AT4G10815, CYTC-2, AT2G26160, AT5G11230, AFH14, SULTR4;2, AT1G19980, PGPS2, AT4G19190, AT2G07687, PRA1.E, SUA, PRA1.G1, AT3G57570, ROC3, IAA19, DDB2, AT3G04650, AT4G01328, AT3G60270, AT1G11572, AT1G11930, AT1G02710, ATA1, AT4G38410,
AT1G44920, AT1G52630, OVA5, EXPB3, CLE9, AT5G11980, AT2G20625, SPPL5, AT3G26115, AT2G02835, AT1G09280, DGAT3, GDU6, AT1G55265, TPPI, AT5G60060, TIM9, AT3G09980, AT4G01040, RSR4, AT2G18400, AT1G69300, INP1, AT2G16586, AT2G36030,
AT1G08530, AT3G46800, AT1G20100, EXLA2, AT2G43110, AT3G43290, APC3, AT1G33709, AT1G22730, AT1G30130, XT2, AT3G43430, AT4G21460, SNRK2.1, AT3G60897, AT1G72430, AT5G53588, ATL43, AT2G44640, SEN2, AT2G09838, AT1G11210, AT5G40310, MYC4, AT3G24850,
NIA1, AT4G21660, AT3G02100, AT1G73320, MSH6, AT2G01023, NTMC2T5.1, AT3G57470, CLPP6, AT4G33985, AT1G55630, AT2G01480, AT3G60960, ARAD2, AT1G51720, GDU4, MIF3, AT4G03200, HKL3, AT3G04820, LBA1, BSK9, RKP, SAUR28, AT4G31441,
AT4G38932, UBC35, PREP2, AT2G04230, AT5G66840, AT1G19500, AT1G36150, RABA2D, AT4G23540, AT2G38590, AT4G29640, AT5G08580, AT3G01572, 2-Cys Prx B, ERL1, CRK3, AT5G03560, RFNR2, AT1G78020, AT5G50423, SGT1B, AT2G15630, MBD8, AT3G09505, AT1G12845,
URED, MGT9, AT3G44440, CEN2, AT5G06810, TOP3A, ABCG27, GH9B18, JMJ14, AT5G42504, E2F3, AT1G67328, AT2G02780, AT2G43140, AT1G77880, AT3G15940, AT1G15200, AT2G41178, AT5G39600, WRKY58, AT1G23410, AT1G77170, AT5G20080, AT3G09440, TET14,
ADS2, AT3G48550, SLK1, SAUR27, AT4G03295, AT1G11850, AT1G64235, ZPR1, AT3G06962, WDR5b, AT2G47340, CYP72A7, AT2G46520, AT2G15695, CKB1, AT3G44280, AT5G35200, AT1G80130, CKA3, AT3G24840, AT3G02790, AT4G36945, AT1G66890, IAA20, AT1G49380,
AT5G15510, AT1G16680, AT3G44006, UPS4, AT4G10270, AT3G53600, AT3G28770, AGL24, AT2G19680, AT4G38401, CRR21, AT4G25020, PUP10, AT3G26130, ATRER1C1, CYP71A24, AT2G47115, HBP1, AKN2, AT3G32940, AT1G79150, LIP1, WTF1, NDF5, AT5G62200,
AT2G41760, MORF3, PGL34, POD1, AT1G30795, CCR3, AT2G11462, AT4G09647, GRF8, AT3G41979, AT2G46662, MEB1, AT2G45685, AT4G36808, HB1, AT2G44735, AT5G10340, AT2G38365, AT5G14995, PRMT1A, AT3G32180, AT3G15830, AT5G12100, AT5G40570, AT4G38225,
AT1G65020, RFNR1, SYN1, AT5G06755, PERK14, AT1G26660, AT2G14860, AACT1, AT5G47090, AT2G32220, AT5G64160, AT1G30800, AT1G11230, AT5G64090, AT5G24340, NRS/ER, AT1G80780, PRSL1, AT5G22490, AT2G01021, ISPF, SUT2, AT1G72530, AT2G40600, AT1G09520,
AT1G78865, AT1G79160, AT4G13190, UMAMIT2, AT4G38940, ATX1, MYB77, AT2G20170, AT5G55508, AT1G31460, AT3G44400, NRPB7, MAP2A, AT2G13547, AT4G09580, ATPMEPCRC, AT2G01020, AT4G38405, AT1G72175, MIR834, EXO84B, AT1G65080, PERK1, LpxD2, AT3G29240,
AT3G10440, AT3G62620, HPR3, UCC3, AT1G10300, XIB, LPP2, AT4G35730, AT4G37280, AT1G65070, AT2G45620, CLE10, AT5G53590, DGK7, AT1G12500, AT1G72100, AT3G21900, AT2G41225, AT1G77940, RUG3, AT4G03610, MEO, AT4G02420, CRT1b, PYL7,
AT5G65440, VATG3, NAGK, AT4G10740, AT5G03990, AT4G14096, PIN4, WRKY67, AT4G03100, UGT85A5, AT3G24517, AT3G57840, ARR15, HTA12, AT2G37585, AT1G19380, YLS9, AT1G22860, AT1G47497, AT4G08593, SPA2, AT1G69890, AT1G22850, LINC2, HIP1,
RBL3, AT1G28250, AT3G57980, RLK902, AT5G55505, AT5G02960, AT1G62490, AT1G04670, SR34b, AT1G26250, AT1G22960, AT3G10986, AT3G47836, AKR2, AT4G28230, AT3G43340, AT1G72160, AT1G08710, AT4G00350, AT2G27680, AT1G32710, AT1G69280, sks5, AT3G10060, AT2G08986,
AT3G61200, AT5G58100, LHCB4.2, AT3G13335, AT4G03830, ABCI21, AT1G13820, AT1G71840, AT4G14090, TAP38, AT4G22650, AT1G78280, AT2G34530, GIK, AT3G10439, TTN1, AT4G38560, MOS2, UPS1, SYD, AT3G30222, AT2G44860, AGG3, RCE1, AT5G01760,
GSL1, VAR3, AT1G12310, OMR1, AT5G57300, AT2G43210, AT4G01860, AT3G30220, AT5G42570, AT2G40200, SP1L1, SOS5, AT5G40790, AT5G27890, AT5G42190, AT1G51310, AT3G09060, AT4G28670, emb2742, FIP1, AT5G42840, AT3G45965, AT4G35725, PA200, PGR5,
AT2G01422, AT1G19970, AT2G27390, MYB5, AT5G11930, NHX8, AT5G39410, PUB24, AT5G62900, AT4G03298, CRK32, AT1G55365, AT3G04830, UBP6, CYP71B10, AT3G13500, AT3G29075, AT1G21070, AT1G11125, AT1G17090, NAP12, SIGF, AT3G26950, SGR9, AT3G17020,
AT1G54070, AT4G01865, AT3G61010, AT5G20225, AT3G24516, AT3G21215, BIOF, AT3G50790, AT4G11270, FIP2, AT2G18340, AT5G63370, AT3G43280, AT4G23420, SIP1, AT1G36675, AT4G21740, NAKR3, AT4G00160, AT3G01327, AT5G49110, ABCA8, AT4G24550, SAG21, AT3G43153,
AT4G26040, AT1G60525, AT3G47910, AT5G47030, AT1G64583, AT1G73602, UBP7, MKK7, AT5G67455, AT3G20390, SNRK2.5, FU, PRF3, AT3G27340, AT2G46535, AT1G79600, AT5G16890, EMB3143, FHIT, AUR2, DTX35, AT4G17440, AT1G01970, AT5G59140, pde194,
AT2G13660, ATXR6, AT2G18840, POP1, PRA1.B4, AT1G19240, EMB2752, AT1G22720, NF-YC7, KUF1, OTP43
